# hereditary spastic paraplegia 81

Organism: Xenopus tropicalis
Source: Alliance of Genome Resources disease annotations
Evidence codes: IEA electronic annotation

A hereditary spastic paraplegia characterized by onset in infancy, delayed motor development, progressive spasticity, and other neurologic impairments that has material basis in homozygous or compound heterozygous mutation in the SELENOI gene on chromosome 2p23.3.

Associated genes (1):
- selenoi (selenoprotein I): implicated via orthology, IEA based on SELENOI (Hsa)

Identifier: DOID:0112349
Synonyms: autosomal recessive complex spastic paraplegia due to Kennedy pathway dysfunction; autosomal recessive complex SPG due to Kennedy pathway dysfunction; SELENOI-RELATED CONDITION; spastic paraplegia 81 autosomal recessive; SPG81
Parent terms: is a autosomal recessive disease; is a hereditary spastic paraplegia
